Organism: Homo sapiens
Source: Harmonizome dataset HMDB Metabolites of Enzymes
Set type: metabolite
Association: protein-metabolite associations by manual literature curation
Measurement: association by literature curation

Genes (34):
- MOGAT1 (monoacylglycerol O-acyltransferase 1)
- MOGAT2 (monoacylglycerol O-acyltransferase 2)
- CD36 (CD36 molecule (CD36 blood group))
- P4HB (prolyl 4-hydroxylase subunit beta)
- CPT1B (carnitine palmitoyltransferase 1B)
- APOB (apolipoprotein B)
- MTTP (microsomal triglyceride transfer protein)
- PNPLA3 (patatin like domain 3, 1-acylglycerol-3-phosphate O-acyltransferase)
- PNLIP (pancreatic lipase)
- MGLL (monoglyceride lipase)
- CPT2 (carnitine palmitoyltransferase 2)
- LIPC (lipase C, hepatic type)
- APOC3 (apolipoprotein C3)
- CES1 (carboxylesterase 1)
- CPT1A (carnitine palmitoyltransferase 1A)
- PLB1 (phospholipase B1)
- LIPF (lipase F, gastric type)
- APOA5 (apolipoprotein A5)
- DGAT1 (diacylglycerol O-acyltransferase 1)
- LIPE (lipase E, hormone sensitive type)
- APOA1 (apolipoprotein A1)
- LPL (lipoprotein lipase)
- MOGAT3 (monoacylglycerol O-acyltransferase 3)
- LIPA (lipase A, lysosomal acid type)
- SLC27A1 (solute carrier family 27 member 1)
- CEL (carboxyl ester lipase)
- PNPLA4 (patatin like domain 4, phospholipase and triacylglycerol lipase)
- CETP (cholesteryl ester transfer protein)
- PNLIPRP1 (pancreatic lipase related protein 1)
- LIPG (lipase G, endothelial type)
- PNLIPRP2 (pancreatic lipase related protein 2 (gene/pseudogene))
- DGAT2 (diacylglycerol O-acyltransferase 2)
- APOA4 (apolipoprotein A4)
- APOE (apolipoprotein E)

Gene list: TG(20:4(5Z,8Z,11Z,14Z)/22:0/20:4(8Z,11Z,14Z,17Z))
Link: http://www.hmdb.ca/metabolites/HMDB54073
